GO term: specification of axis polarity
Species: Mus musculus
Database: Gene Ontology annotations
Description: The pattern specification process in which the polarity of a body or organ axis is established and maintained.
Identifier: GO:0065001
Parent terms: is a pattern specification process; part of axis specification
Child terms with annotated genes: polarity specification of anterior/posterior axis (2); polarity specification of proximal/distal axis (2)
Aspect: biological process
Evidence codes: IEA electronic annotation; ISO sequence orthology

Genes annotated directly (1):
- Bcor (BCL6 interacting corepressor): involved in, IEA; ISO

Further genes annotated to more specific terms (3):
Nodal, Shh, Wnt8a
